Phenotype: decreased mast cell histamine storage
Species: Mus musculus
Database: Mouse Genome Informatics, Mammalian Phenotype annotations of single-gene genotypes
Description: reduced amounts of histamine stored in mast cells
Identifier: MP:0000362
Synonyms: reduced mast cell histamine storage
Parent terms: is a abnormal mast cell morphology

Genes whose perturbation gives this phenotype (6):
- Cd44 (CD44 antigen): Cd44<tm1Hbg>/Cd44<tm1Hbg> PMID:19204665
- Hdc (histidine decarboxylase): Hdc<tm1Nagy>/Hdc<tm1Nagy> PMID:11478947
- Ndst2 (N-deacetylase/N-sulfotransferase (heparan glucosaminyl) 2): Ndst2<tm1Rls>/Ndst2<tm1Rls> PMID:10466726; Ndst2<tm1Lkj>/Ndst2<tm1Lkj> PMID:10466727
- Prss57 (serine protease 57): Prss57<tm1.1Gne>/Prss57<tm1.1Gne> PMID:33214666
- Ptgdr (prostaglandin D receptor): Ptgdr<tm1Sna>/Ptgdr<tm1Sna> PMID:23624557
- Ptgds (prostaglandin D2 synthase (brain)): Ptgds<tm1Ohy>/Ptgds<tm1Ohy> PMID:23624557
